nuclear stress granule
Sus scrofa, Gene Ontology annotations

A dense aggregation in the nucleus composed of proteins and RNAs that appear when the cell is under stress.

Identifier: GO:0097165
Parent terms: is a nuclear ribonucleoprotein granule
Aspect: cellular component
Evidence codes: IEA electronic annotation; ISS sequence or structural similarity

Genes annotated directly (1):
- SUMO1 (small ubiquitin like modifier 1): located in, ISS

Genes annotated directly: located in, IEA (6):
- EIF4A1 (eukaryotic translation initiation factor 4A1)
- DHX9 (DExH-box helicase 9)
- HSF1 (heat shock transcription factor 1)
- SYMPK (symplekin scaffold protein)
- TIA1 (TIA1 cytotoxic granule associated RNA binding protein)
- PKP1 (plakophilin 1)
